Organism: Caenorhabditis elegans
Source: WormEnrichr library RNAi Phenotypes WormBase 2018
Set type: genes associated with a phenotype

Genes (762):
orc-4, ula-1, cgh-1, cye-1, kars-1, gtl-1, cid-1, K09F6.15, sor-1, garr-1, W03F9.2, mdt-9, dao-5, rpl-26, eif-1, exos-1, pigb-1, par-1, ilcr-1, lsy-2, imb-2, rab-7, npp-4, set-23, prp-9,
mdt-17, C48E7.1, arx-7, F28C6.8, tct-1, dcaf-1, nubp-1, pax-3, chtl-1, aars-1, Y41C4A.9, fat-7, F57B10.8, gon-1, rig-6, nol-53, elpc-4, rpl-15, cyb-2.1, paf-2, atg-10, F27C1.2, rpoa-49, fem-1, tftc-3,
vha-8, rpb-11, atad-3, ssl-1, H20J04.4, gex-3, fzy-1, cdc-37, pab-1, pfd-6, gpch-1, adsl-1, Y105E8A.20, isy-1, bub-1, R05D3.12, tbb-2, lsy-12, etfa-1, dis-3, set-1, evl-14, Y47G6A.9, clec-205, pfd-1,
C03A7.2, ddx-46, nhr-45, sptf-3, gkow-1, unc-120, E02D9.1, F45H10.2, tag-322, ykt-6, spd-1, cra-1, tat-5, fmi-1, kbp-4, mig-6, ZK632.2, csn-5, mes-3, gfat-2, wars-1, bud-31, Y48A6C.6, gldr-2, hda-1,
fbf-2, sams-1, C29F9.8, egg-3, npp-19, nurf-1, R02F2.6, Y41D4B.4, K07F5.8, F37A4.6, rpl-23A.2, smk-1, vps-13D, Y19D2B.1, sqd-1, klp-16, hpx-2, trpp-8, lis-1, mom-2, xpd-1, epc-1, pgs-1, rpn-9, H35B03.2,
btbz-2, rpb-12, F59E12.3, met-2, npp-11, T06E6.1, dnsn-1, cec-2, lin-49, rsa-1, C27F2.10, csn-4, cox-6B, Y47G6A.15, fln-1, tbb-1, T19B4.5, rpl-36A, ben-1, cup-2, nprt-1, egl-13, erp-44.1, mrps-18.C, ZK632.9,
K04C2.2, fmo-3, vha-4, tsfm-1, nud-1, eif-2alpha, lin-41, F37C4.4, orc-1, nlp-40, Y87G2A.1, F32D8.5, teg-4, rsa-2, F10E9.5, F32D1.3, egl-19, acdh-13, rga-4, swsn-6, him-10, mboa-6, mus-101, F10E7.9, B0207.6,
F16B4.5, pole-1, kin-4, zyg-1, pdcd-2, nsun-1, sft-4, sams-3, tra-2, inx-12, ZK795.3, nfyc-1, gut-2, fib-1, F25H2.4, ddx-27, C27H6.9, hpo-18, plc-3, C32F10.8, dpl-1, T22H9.1, F53A3.7, hars-1, pfd-3,
Y49F6B.2, C29F9.9, sams-4, eif-2Bdelta, nhl-2, dli-1, Y71H2AM.20, wve-1, pole-2, sgt-1, F38A1.8, par-3, Y49E10.21, gfrp-1, F30A10.9, cmd-1, sds-22, C50E3.5, bcas-2, cpsf-1, mrpl-40, ZK262.8, glel-1, tars-1, sars-1,
C23G10.7, F23B12.7, ntl-2.1, ndk-1, lipt-1, ubl-5, Y71F9B.6, Y92H12A.5, inx-13, trmt-10C.2, rps-27, mbk-2, thoc-2, oig-3, rpl-38, xnd-1, tofu-5, rpl-31, emc-2, tbb-4, T14B4.3, T12C9.7, sams-5, rheb-1, szy-4,
apc-2, saps-1, snrp-3, mpk-1, B0250.7, M04F3.2, trm-61A, hel-1, dnj-22, icd-1, F23F1.5, sec-10, eif-4A3, dbr-1, nol-9, cls-1, ssb-1, Y57A10A.27, acdh-4, pgl-2, F54C9.9, C03D6.1, Y62F5A.12, sre-56, ZC395.4,
Y41D4B.11, F23H11.2, mdt-19, trr-1, gtf-2F2, cfim-2, mdt-28, lin-52, rbm-39, eelo-2, hmg-4, cox-11, him-14, icd-2, lin-59, ina-1, leo-1, tba-4, perm-4, kin-10, Y40B1B.7, prpf-4, tbcd-1, dlat-1, chk-2,
Y69H2.3, asg-1, popl-4, F56D1.1, lmn-1, snpc-3.4, aldo-2, cdt-2, tpxl-1, gld-4, zfh-2, wdr-5.1, D1054.3, ssp-10, hsf-1, vab-10, fars-3, rpl-35A, fld-1, ubc-12, Y48E1B.17, mup-2, rbm-22, wbp-11, rnp-1,
F56B3.4, kbp-1, abi-1, K04G7.1, let-765, rpap-2, wbp-4, ruvb-1, ZK686.1, cdc-42, iars-1, syd-9, gip-2, emb-30, nol-10, ham-3, ints-1, pqn-83, smz-1, F48G7.5, mys-1, tag-273, ntfc-1, K12H6.2, mdt-10,
clpp-1, coq-8, prp-6, clec-119, trmt-6, ceh-6, aspm-1, ZC376.8, bud-13, C24H11.2, rae-1, dvc-1, gop-2, rfc-3, nifk-1, gon-14, mrpl-41, let-611, mbd-2, rpom-1, T26G10.1, grl-25, Y62E10A.23, cdk-12, hlh-12,
fos-1, nog-1, sbp-1, K09F6.6, iff-1, ZC434.4, ndab-2, rig-1, pfn-1, csn-6, W04D2.4, pfk-1.2, hmg-1.2, pigu-1, parp-2, syf-2, F26G1.1, ZC247.1, egl-30, T27A8.3, efr-3, K04C2.5, cyb-1, E02H1.1, mog-5,
npp-13, mat-3, R13A5.7, let-99, rpl-8, F53B6.5, spr-3, mdt-22, mep-1, rfp-1, Y17G7B.18, Y92H12BL.1, eea-1, pes-8, ceh-92, mec-7, kdin-1, alh-6, csr-1, uba-2, dcn-1, swsn-3, cul-4, hrg-13, K07F5.14,
lin-40, mdt-8, Y45F3A.1, klf-3, smo-1, sftb-6, acs-20, W05H7.2, F07E5.5, gtf-2H3, aly-2, ccf-1, F55F8.2, hut-1, tim-1, fbf-1, rpoa-12, brf-1, nap-1, pfd-5, C48B6.2, Y48G1C.8, C50D2.10, smc-3, tra-1,
hpo-34, ada-2, ekl-4, myo-3, lin-9, glb-4, pigv-1, cyh-1, Y51H7BR.8, sas-6, ccnk-1, unc-59, ears-2, sma-10, vha-3, cct-3, ulp-1, ubc-9, F13E6.2, W02H5.2, cel-1, gsa-1, glp-1, rsl-24D1, gon-4,
hsr-9, fnta-1, rpl-39, egg-1, C27F2.4, eif-3.G, cdk-1, dxbp-1, dhhc-8, prp-40, asb-1, cdk-4, prp-18, icln-1, ciao-1, isw-1, ugt-59, znf-622, F55F10.1, F45F2.10, taf-10, cpf-1, pod-1, daz-1, ify-1,
Y95D11A.1, mev-1, F29A7.6, F32D8.13, rps-15A, ruvb-2, dpm-3, sem-5, orc-5, W10G11.19, spt-5, dsh-2, sdz-30, usp-5, Y95D11A.3, Y53C12B.1, C24D10.4, sptl-3, K07H8.9, sys-1, mtr-4, nobh-1, T01B7.5, erm-1, prp-19,
mcm-2, nol-58, npp-20, tres-1, fkh-6, cyb-2.2, ztf-8, csn-1, lgc-31, pigo-1, rpl-4, gon-2, smn-1, swsn-2.2, vha-6, ttc-4, R02F2.10, nhx-2, nol-56, cct-4, elb-1, swsn-4, gfrl-1, drl-1, D2045.9,
tiar-1, plc-1, rpl-11.1, Y111B2A.12, eef-1A.1, pitr-1, emb-27, sld-2, clr-1, D1069.3, stn-1, dcp-66, mpdu-1, pold-2, npp-2, tcer-1, nud-2, C37A2.8, F26A10.2, eat-3, exoc-8, suox-1, ehbp-1, smz-2, hsp-6,
rnp-7, ZK792.5, rfc-4, vps-11, pad-1, hlh-2, acs-4, sep-1, chd-3, ddx-15, K12C11.6, hmg-5, mrpl-54, C47E12.2, prp-31, pcyt-2.1, evl-20, map-2, mog-4, lin-14, lin-3, ivph-3, nos-1, ZK856.11, adss-1,
ekl-6, ccch-5, mes-6, cfim-1, gtf-2H1, let-60, E03H4.8, R05D3.8, dkc-1, cox-15, ppcd-1, clk-2, unc-11, T20B12.7, meg-2, W06E11.1, nosr-1, ucr-2.3, W05H12.1, tufm-2, ZK1127.5, nos-2, noa-1, trpa-1, chkr-2,
arp-11, czw-1, nipi-3, F56D2.2, znf-593, skr-18, K12H4.3, mrps-23, rtfo-1, attf-3, unc-73, lpd-6, apc-17, C09G4.4, taf-6.2, mel-11, cox-5A, frg-1, F33D11.10, pro-1, mes-4, noca-1, nmy-1, pigk-1, haps-1,
wts-1, lpl-1, pno-1, R02F2.7, F25E5.1, tbc-17, C06A5.3, lpd-7, flh-2, hmg-3, klp-15, zer-1, abce-1, B0464.6, cox-6C, lin-65, pmk-2, fat-6, ctps-1, penr-1, nmy-2, F29B9.11, cyk-1, vep-1, rpc-25,
chk-1, let-418, ard-1, orc-2, smrc-1, pifk-1A, uri-1, cdc-25.2, pqn-80, chp-1, rhgf-3, ned-8, F15D3.4, frm-10, F58B3.4, K07A12.5, eif-3.F, car-1, npp-1, K04C2.8, C23H3.5, let-355, Y71G10AR.4, gpaa-1, T25G3.3,
idhg-1, mes-1, sacy-1, rha-2, gtf-2E2, nlp-55, Y44F5A.1, lon-1, Y54H5A.2, B0464.9, tre-1, rpl-11.2, mex-1, F27C1.3, C36E8.4, tln-1, mrpl-42, trd-1, nos-3, ser-3, wbp-2, utp-14, K08F9.4, dop-5, eif-2beta,
gyg-1, F45E12.5, nemp-1, gsk-3, rfc-2, F25H8.2, Y55F3BR.1, vha-11, C14B9.2, snpc-1.1, arf-1, nhr-114, kin-2, figl-1, sco-1, arl-5, capg-1, rpa-2, vps-35, usp-48, let-49, ZK856.19, ddb-1, Y111B2A.1, top-1,
ncbp-2, C16A3.6, C27D9.1, cash-1, gld-1, C08F8.2, cchl-1, phkg-1, Y51F10.4, eif-3.B, gen-1, ulp-2

Set: sterile progeny WBPhenotype:0001037
